Transcription factor: AT3G10470
Species: Arabidopsis thaliana
Database: AGRIS AtRegNet

Confirmed direct targets, PMID 25533953 (1):
PHB
